# protein K63-linked deubiquitination

Organism: Nakaseomyces glabratus CBS 138
Source: Gene Ontology annotations
Aspect: biological process
Evidence codes: IEA electronic annotation

A protein deubiquitination process in which a K63-linked ubiquitin chain, i.e. a polymer of ubiquitin formed by linkages between lysine residues at position 63 of the ubiquitin monomers, is removed from a protein.

Genes annotated directly (1):
- CAGL0M13783g: acts upstream of or within, IEA

Identifier: GO:0070536
Parent terms: is a protein deubiquitination
